Organism: Homo sapiens
Source: TransmiR v3, literature

Activated microRNAs (1):
- hsa-mir-221: PMID 26455434

Repressed microRNAs (1):
- hsa-let-7b: PMID 27525719

Transcription factor: RELB (RELB proto-oncogene, NF-kB subunit)
